microRNA set: GO0000785 chromatin
Species: Homo sapiens
Database: miEAA, miRWalk GO mature

microRNAs (151):
hsa-miR-20a-5p, hsa-miR-19b-3p, hsa-miR-27a-3p, hsa-let-7c-5p, hsa-miR-30a-5p, hsa-miR-92b-3p, hsa-miR-30d-5p, hsa-miR-449a, hsa-miR-22-5p, hsa-miR-500a-3p, hsa-miR-454-3p, hsa-miR-92a-3p, hsa-miR-199a-5p, hsa-miR-1260b, hsa-miR-23a-3p, hsa-miR-23b-3p, hsa-miR-130b-3p, hsa-miR-181a-5p, hsa-let-7b-5p, hsa-miR-1285-3p, hsa-miR-31-5p, hsa-miR-129-5p, hsa-miR-202-3p, hsa-miR-324-3p, hsa-miR-675-5p,
hsa-miR-504-5p, hsa-miR-146a-5p, hsa-miR-1250-5p, hsa-miR-590-3p, hsa-miR-378a-3p, hsa-miR-30b-5p, hsa-miR-144-3p, hsa-let-7e-5p, hsa-miR-663a, hsa-miR-182-5p, hsa-miR-380-5p, hsa-miR-203a-3p, hsa-miR-1296-5p, hsa-miR-205-5p, hsa-miR-192-5p, hsa-miR-199a-3p, hsa-miR-503-5p, hsa-miR-501-3p, hsa-miR-21-5p, hsa-miR-16-5p, hsa-miR-130b-5p, hsa-miR-132-3p, hsa-miR-605-5p, hsa-miR-302b-3p, hsa-miR-15a-5p,
hsa-miR-98-5p, hsa-miR-374a-5p, hsa-miR-93-5p, hsa-miR-196a-5p, hsa-miR-214-3p, hsa-miR-324-5p, hsa-miR-195-5p, hsa-let-7a-5p, hsa-miR-125b-5p, hsa-miR-210-3p, hsa-miR-17-5p, hsa-miR-340-5p, hsa-miR-1914-5p, hsa-miR-9-5p, hsa-miR-744-5p, hsa-miR-26b-5p, hsa-miR-500a-5p, hsa-miR-106b-5p, hsa-miR-197-3p, hsa-miR-342-3p, hsa-miR-25-5p, hsa-miR-212-3p, hsa-miR-30c-5p, hsa-miR-429, hsa-miR-29c-3p,
hsa-miR-19a-3p, hsa-miR-34b-3p, hsa-miR-200b-3p, hsa-miR-485-5p, hsa-miR-34b-5p, hsa-miR-122-5p, hsa-miR-1226-3p, hsa-miR-612, hsa-miR-103a-3p, hsa-miR-877-5p, hsa-miR-25-3p, hsa-miR-484, hsa-miR-222-3p, hsa-miR-505-3p, hsa-miR-31-3p, hsa-miR-93-3p, hsa-miR-99a-5p, hsa-miR-335-5p, hsa-miR-449b-5p, hsa-miR-200c-3p, hsa-miR-155-5p, hsa-miR-608, hsa-miR-1301-3p, hsa-miR-215-5p, hsa-miR-26a-5p,
hsa-miR-153-3p, hsa-miR-106a-5p, hsa-miR-148a-3p, hsa-miR-193a-5p, hsa-miR-766-3p, hsa-miR-10b-5p, hsa-miR-181d-5p, hsa-miR-301a-3p, hsa-miR-221-3p, hsa-miR-106b-3p, hsa-miR-375-3p, hsa-miR-18a-3p, hsa-miR-7-5p, hsa-miR-935, hsa-miR-29b-3p, hsa-miR-124-3p, hsa-miR-320a-3p, hsa-miR-194-5p, hsa-miR-145-5p, hsa-miR-101-3p, hsa-miR-24-3p, hsa-miR-423-3p, hsa-miR-34a-5p, hsa-miR-142-5p, hsa-miR-181b-5p,
hsa-miR-100-5p, hsa-miR-339-5p, hsa-miR-193b-3p, hsa-miR-128-3p, hsa-miR-302d-3p, hsa-miR-125a-5p, hsa-miR-373-3p, hsa-miR-455-3p, hsa-miR-96-5p, hsa-miR-30a-3p, hsa-miR-140-5p, hsa-miR-1-3p, hsa-miR-34c-5p, hsa-miR-877-3p, hsa-miR-615-3p, hsa-miR-99b-5p, hsa-miR-150-5p, hsa-miR-186-5p, hsa-miR-29a-3p, hsa-miR-1914-3p, hsa-miR-302a-3p, hsa-miR-206, hsa-miR-424-5p, hsa-miR-423-5p, hsa-miR-15b-5p,
hsa-miR-149-5p
